Hematopoietic cells, Limb buds
Mus musculus, singleCellBase

Papers: Unblending of Transcriptional Condensates in Human Repeat Expansion Disease
Tissue: Limb buds

Markers, PMID 32386547 (3):
Fcgr1, Cd33, Cd48
